FORMOTEROL
Homo sapiens, Probes & Drugs

Targets (11):
- HSD17B10 (hydroxysteroid 17-beta dehydrogenase 10): biochemical pActivity 5.3
- CHRM1 (cholinergic receptor muscarinic 1): biochemical pActivity 4.8
- LMNA (lamin A/C): biochemical pActivity 5.3
- CYP2D6 (cytochrome P450 family 2 subfamily D member 6 (gene/pseudogene)): biochemical pActivity 5.0
- CYP3A4 (cytochrome P450 family 3 subfamily A member 4): biochemical pActivity 5.0
- CYP1A2 (cytochrome P450 family 1 subfamily A member 2): biochemical pActivity 4.7
- TSHR (thyroid stimulating hormone receptor): biochemical pActivity 5.4
- NFKB1 (nuclear factor kappa B subunit 1): biochemical pActivity 5.1
- RAB9A (RAB9A, member RAS oncogene family): biochemical pActivity 5.05
- HIF1A (hypoxia inducible factor 1 subunit alpha): biochemical pActivity 5.0
- MAPK1 (mitogen-activated protein kinase 1): biochemical pActivity 5.9
